# hereditary spherocytosis type 4

Organism: Xenopus laevis
Source: Alliance of Genome Resources disease annotations
Evidence codes: IEA electronic annotation

A hereditary spherocytosis that has material basis in an autosomal dominant mutation of the SLC4A1 gene on chromosome 17q21.31.

Associated genes (2):
- slc4a1.S (solute carrier family 4 member 1 (Diego blood group)S homeolog): implicated via orthology, IEA based on SLC4A1 (Hsa)
- slc4a1.L (solute carrier family 4 member 1 (Diego blood group) L homeolog): implicated via orthology, IEA based on SLC4A1 (Hsa)

Identifier: DOID:0110919
Synonyms: hereditary spherocytosis 4; HS4; SPH4; spherocytosis type 4
Parent terms: is a autosomal dominant disease; is a hereditary spherocytosis
